# immunodeficiency 29

Organism: Homo sapiens
Source: Rat Genome Database disease ontology annotations
Evidence codes: IAGP association of genotype and phenotype

A primary immunodeficiency disease characterized by undetectable IL12B secretion by leukocytes and increased susceptibility to intracellular bacterial infections that has material basis in homozygous or compound heterozygous mutation in the IL12B gene on chromosome 5q33.3.

Genes annotated directly (1):
- IL12B (interleukin 12B): IAGP from ClinVar; IAGP from OMIM; IAGP from ClinVar PMID:11704807; 6 more

Identifier: DOID:0111950
Synonyms: IL12B deficiency; IMD29; immunodeficiency 29, mycobacteriosis; Mendelian susceptibility to mycobacterial diseases due to complete IL12B deficiency; Mendelian susceptibility to mycobacterial diseases due to complete interleukin 12B deficiency; MSMD due to complete IL12B deficiency
Parent terms: is a autosomal recessive disease; is a primary immunodeficiency disease
